# STAT family protein binding

Organism: Mus musculus
Source: Gene Ontology annotations
Aspect: molecular function
Evidence codes: IEA electronic annotation; IPI physical interaction; ISO sequence orthology; ISS sequence or structural similarity

Binding to a member of the signal transducers and activators of transcription (STAT) protein family. STATs are, as the name indicates, both signal transducers and transcription factors. STATs are activated by cytokines and some growth factors and thus control important biological processes including cell growth, cell differentiation, apoptosis and immune responses.

Genes annotated directly (5):
- Cebpa (CCAAT/enhancer binding protein alpha): enables, ISS; IEA; ISO
- Fam220a (family with sequence similarity 220, member A): enables, IPI with Stat3 (has input Stat3) PMID:26026268
- Hsf1 (heat shock factor 1): enables, ISO
- Pparg (peroxisome proliferator activated receptor gamma): enables, ISO
- Ptpn2 (protein tyrosine phosphatase, non-receptor type 2): enables, IPI with Stat3 (has input Stat3) PMID:26026268

Genes annotated directly: enables, IEA; ISO (5):
- Dtx3l (deltex 3-like, E3 ubiquitin ligase)
- Ep300 (E1A binding protein p300)
- Parp9 (poly (ADP-ribose) polymerase family, member 9)
- Ptprt (protein tyrosine phosphatase receptor type T)
- Spi1 (Spi-1 proto-oncogene)

Identifier: GO:0097677
Synonyms: signal transducers and activators of transcription family protein binding
Parent terms: is a RNA polymerase II-specific DNA-binding transcription factor binding
